GO term: creatine:sodium symporter activity
Species: Canis lupus familiaris
Database: Gene Ontology annotations
Description: Enables the transfer of a solute or solutes from one side of a membrane to the other according to the reaction: creatine(out) + Na+(out) = creatine(in) + Na+(in).
Identifier: GO:0005309
Parent terms: is a creatine transmembrane transporter activity; is a monocarboxylate:sodium symporter activity
Aspect: molecular function
Evidence codes: IEA electronic annotation

Genes annotated directly (1):
- SLC6A8 (solute carrier family 6 member 8): enables, IEA
